Organism: Homo sapiens
Source: Gene Ontology annotations
Aspect: biological process
Evidence codes: IMP mutant phenotype; ISS sequence or structural similarity

Genes annotated directly (2):
- PLCZ1 (phospholipase C zeta 1): involved in, IMP PMID:26721930
- WBP2NL (WBP2 N-terminal like): involved in, ISS PMID:17289678

Further genes annotated to more specific terms (9):
ASTL, MYH9, NLRP5, NPR2, PLAT, PLCB1, ZP1, ZP2, ZP4

GO term: egg activation
The process in which the egg becomes metabolically active, initiates protein and DNA synthesis and undergoes structural changes to its cortex and/or cytoplasm.
Identifier: GO:0007343
Parent terms: is a cell activation; part of single fertilization
Child terms with annotated genes: activation of meiosis involved in egg activation (2); prevention of polyspermy (7); positive regulation of cytosolic calcium ion concentration involved in egg activation (1)
